microRNA: hsa-miR-518b
Species: Homo sapiens
Database: ENCORI (starBase), predicted sites supported by Argonaute CLIP-seq

Targets (339):
AC012254.2, AC068831.6, ACTN4, ACTR2, ACVR1B, ACVR2A, ACVR2B, ADAM19, ADAMTS1, ADAT2, AFDN, AHR, AHRR, AKAP11, AL049629.2, AL365205.1, ALDH1A3, ANK3, AP000944.5, AP1G1, APEX2, APOD, APP, ARHGAP21, ARHGAP23,
ARHGAP5, ARPC2, ARPP21, ARRDC3, ATG16L1, ATP2B2, ATP6V1E1, ATPAF1, ATXN7L1, ATXN7L3, BACE2, BBX, BCL11A, BCL7A, BCL9L, BIRC5, BLCAP, BRI3BP, BTBD3, C1orf198, C5orf15, C6orf89, CALY, CAMSAP2, CAV1,
CAVIN2, CBFB, CBS, CCND1, CCND2, CCNL2, CCNQ, CD59, CDC42EP2, CDCP1, CDH13, CDH2, CDK2AP1, CDKN2B, CHD1, CHMP4B, CHSY1, CIPC, CLCN5, CLDND1, CLIC4, COL5A1, CPEB4, CPSF6, CREB3L2,
CSRP1, CTDSP2, CUX1, CYFIP1, DAG1, DCUN1D1, DDX6, DICER1, DLX1, DPP6, E2F3, EDN1, EGR1, EIF1, EIF4EBP2, EIF4H, ERLEC1, ESRRA, ETNK1, EXOSC3, FAM43A, FBXO46, FEZ1, FKBP5, FLCN,
FOXC1, FOXK1, FRAT2, FRMD4A, FRMD6, FRS2, FSTL4, GID4, GIGYF1, GLCCI1, GM2A, GNAI2, GNG12, GOLPH3L, GORASP1, GOSR1, H2AZ2, HADH, HDHD2, HENMT1, HERPUD1, HIC2, HIPK1, HK1, HMGB1,
HNRNPUL1, HOXA3, HOXA9, HOXC8, HS6ST2, HSDL1, HSPA12A, HSPG2, ICMT, IFITM2, IFITM3, INSR, IRAK2, JUN, KANK2, KIF11, KLF3, KLHDC10, KPNA1, LAPTM4B, LAPTM5, LATS2, LCP1, LDLR, LMBRD2,
LRP3, LRP6, LTAP1, LTBP2, MAFG, MAP1B, MAP7D2, MAPK1, MAPK1IP1L, MAST3, MBP, MCAM, MED14, MEF2D, MESD, METTL2A, MIDEAS, MKI67, MLLT10, MPZL1, MTDH, MTPN, MYADM, NACC2, NAP1L1,
NAT10, NAV2, NCAPD3, NCEH1, NDRG3, NIBAN2, NID1, NKX2-2, NR1D2, NRGN, NRP2, NSD1, NUP43, OGT, PABIR2, PACS1, PALM2AKAP2, PANK1, PARD6B, PDCD6-AHRR, PDPK1, PGM2L1, PHACTR2, PIGQ, PIM3,
PIP4K2A, PLXNA2, POLE3, POLR2M, PPFIA1, PPP2R5C, PRC1, PSAP, PSME3, PTPRG, PTPRU, PURA, QDPR, QKI, QSER1, RAB11FIP1, RAB8B, RAC1, RANBP9, RBBP8, RBM47, RBM8A, RCC2, RCOR1, REPIN1,
RHOA, RICTOR, RPS6KA2, RPS6KA3, RRN3, RTF2, RUNX2, SATB2, SEC16A, SEMA4D, SEPHS1, SEPTIN11, SETX, SH3PXD2B, SIAH2, SIRPA, SLC1A1, SLC22A23, SLC39A9, SMCO4, SMIM30, SOCS4, SOCS5, SPPL2A, SPRYD3,
SPRYD7, SREK1IP1, SRP54, SRPRA, SRRM3, SRSF11, SSH1, SSH2, ST3GAL2, STARD7, STK4, STUB1, STX17, SUMO3, SUN1, SYNGR2, SYNJ1, SYNPO2L, SYT11, TAB3, TACC1, TBC1D10B, TBC1D20, TBC1D2B, TBL1X,
TCF3, TENM3, TENT5A, TENT5C, TGFBR3, TGOLN2, TICRR, TIRAP, TMBIM6, TMED10, TMPPE, TNKS, TNRC6B, TNS1, TOLLIP, TOMM20, TOMM6, TOR1B, TP53, TP53INP1, TPM4, TRIM44, TSN, TSPO, UBE2G1,
UBE2I, UBL5, UCHL1, UPF1, USP34, UTP15, VAPB, VGLL4, VPS13C, WASF2, WASF3, WDR1, WIPI2, WIZ, WNK1, WTAP, YAP1, YLPM1, YME1L1, YTHDF1, YWHAG, ZBTB41, ZBTB7A, ZDHHC21, ZER1,
ZFAND6, ZFP36L1, ZFPM1, ZFX, ZHX1, ZMIZ1, ZNF106, ZNF25, ZNF264, ZNF282, ZNF445, ZNF460, ZNF711, ZNF91
